GO term: pore complex
Species: Gallus gallus
Database: Gene Ontology annotations
Description: A protein complex providing a discrete opening in a membrane that allows the passage of gases and/or liquids.
Identifier: GO:0046930
Synonyms: pore
Parent terms: is a membrane protein complex
Child terms with annotated genes: membrane attack complex (6); mitochondrial permeability transition pore complex (4)
Aspect: cellular component
Evidence codes: IBA biological aspect of ancestor; IEA electronic annotation

Genes annotated directly (1):
- PLEKHA7 (pleckstrin homology domain containing A7): part of, IBA; IEA

Genes annotated directly: part of, IEA (5):
- ADAM10 (ADAM metallopeptidase domain 10)
- BAK1 (BCL2 antagonist/killer 1)
- BCL2 (BCL2 apoptosis regulator)
- LOC101748084 (natterin-3-like)
- PDZD11 (PDZ domain containing 11)

Further genes annotated to more specific terms (10):
A0A8V0YYX9, C5, C6, C7, C8A, C8B, C8G, PPIF, SLC25A6, SPG7
